# ARHGEF33

Organism: Homo sapiens
Source: miEAA, miRTarBase mature

microRNAs (8):
- hsa-miR-1277-3p
- hsa-miR-1277-5p
- hsa-miR-155-3p
- hsa-miR-190a-3p
- hsa-miR-3685
- hsa-miR-5011-5p
- hsa-miR-6074
- hsa-miR-93-3p
